Set: PTK2B
Organism: Homo sapiens
Source: Harmonizome dataset KEA Substrates of Kinases
Set type: kinase
Association: substrate-kinase associations from low-throughput or high-throughput phosphoproteomics data
Measurement: association by data aggregation
protein tyrosine kinase 2 beta. This gene encodes a cytoplasmic protein tyrosine kinase which is involved in calcium-induced regulation of ion channels and activation of the map kinase signaling pathway. The encoded protein may represent an important signaling intermediate between neuropeptide-activated receptors or neurotransmitters that increase calcium flux and the downstream signals that regulate neuronal activity. The encoded protein undergoes rapid tyrosine phosphorylation and activation in response to increases in the intracellular calcium concentration, nicotinic acetylcholine receptor activation, membrane depolarization, or protein kinase C activation. This protein has been shown to bind CRK-associated substrate, nephrocystin, GTPase regulator associated with FAK, and the SH2 domain of GRB2. The encoded protein is a member of the FAK subfamily of protein tyrosine kinases but lacks significant sequence similarity to kinases from other subfamilies. Four transcript variants encoding two different isoforms have been found for this gene. [provided by RefSeq, Jul 2008] (NCBI Entrez Gene Database, 2185)
Link: http://www.ncbi.nlm.nih.gov/gene/2185

Genes (29):
- ZAP70 (zeta chain of T cell receptor associated protein kinase 70)
- FGFR3 (fibroblast growth factor receptor 3)
- JAK1 (Janus kinase 1)
- MAP3K4 (mitogen-activated protein kinase kinase kinase 4)
- DLGAP3 (DLG associated protein 3)
- PXN (paxillin)
- PTK2B (protein tyrosine kinase 2 beta)
- ASAP1 (ArfGAP with SH3 domain, ankyrin repeat and PH domain 1)
- PDPK1 (3-phosphoinositide dependent protein kinase 1)
- PRKCD (protein kinase C delta)
- TGFB1I1 (transforming growth factor beta 1 induced transcript 1)
- EGFR (epidermal growth factor receptor)
- JAK3 (Janus kinase 3)
- SYK (spleen associated tyrosine kinase)
- NOS3 (nitric oxide synthase 3)
- ERBB2 (erb-b2 receptor tyrosine kinase 2)
- JAK2 (Janus kinase 2)
- SRC (SRC proto-oncogene, non-receptor tyrosine kinase)
- LYN (LYN proto-oncogene, Src family tyrosine kinase)
- NPHP1 (nephrocystin 1)
- MYH2 (myosin heavy chain 2)
- ERBB3 (erb-b2 receptor tyrosine kinase 3)
- FYN (FYN proto-oncogene, Src family tyrosine kinase)
- SNCA (synuclein alpha)
- ITGB1 (integrin subunit beta 1)
- LCK (LCK proto-oncogene, Src family tyrosine kinase)
- FLT1 (fms related receptor tyrosine kinase 1)
- MATK (megakaryocyte-associated tyrosine kinase)
- PTK2 (protein tyrosine kinase 2)
